Disease: X-linked parkinsonism-spasticity syndrome
Species: Xenopus tropicalis
Database: Alliance of Genome Resources disease annotations
Description: A movement disease characterized by slowly progressive development of parkinsonian features and variably penetrant spasticity that has material basis in hemizygous mutation in the ATP6AP2 gene on chromosome Xp11.4.
Identifier: DOID:0112105
Synonyms: X-linked parkinsonism with spasticity; XPDS
Parent terms: is a X-linked recessive disease; is a Parkinsonism
Evidence codes: IEA electronic annotation

Associated genes (1):
- atp6ap2 (ATPase, H+ transporting, lysosomal accessory protein 2): implicated via orthology, IEA based on ATP6AP2 (Hsa)
